# positive regulation of DNA ligase activity (GO:1904877)

Organism: Rattus norvegicus
Source: miEAA, GO Annotations indirect mature

microRNAs (1):
rno-miR-141-3p
